ATP5A1
Homo sapiens, Enrichr library huMAP

Set type: proteins that physically interact with the named protein or belong to its complex
Resource: http://proteincomplexes.org/

Genes (25):
ACADVL, ATP2A2, ATP5F1C, ATP5F1E, ATP5MG, ATP5PB, ATP5PO, DLST, FAU, HADHA, HSP90AB1, RPL10A, RPL13, RPL14, RPL21, RPL3, RPLP2, RPS25, RPS3, RPS3A, SLC25A4, SLC25A6, TUFM, UQCRC2, YBX1
